# PMC3887297-bjc2013698x5.xls-SUpplementary Table S2-Supplementary Table S2 538 Genes Down-Regulated By PVT-1 Knockdown

Organism: Homo sapiens
Source: Enrichr library Rummagene signatures
Set type: gene sets mined from supplementary tables of open-access papers
Resource: https://rummagene.com/

Labelled down (403):
ABCB8, ABCC1, ABCD4, ACLY, ACY1, AGPAT1, AK2, AKR1A1, ANKRD13D, AP3B2, APBA3, APEH, APEX1, APOBEC3B, APOBEC3D, APOBEC3F, APOBEC3G, APOBEC3H, ARMCX6, ASB2, BCCIP, BOK, BRICD5, C1QL2, C1RL,
CACNA1C, CACNB3, CAMK2G, CBX7, CCDC14, CCDC40, CCDC74A, CCDC74B, CCDC77, CCDC97, CCM2, CCS, CD2BP2, CD7, CDC45, CDCA7L, CDK1, CDK10, CDK16, CEP85, CFAP410, CHAF1A, CHRNA5, CIDEC, CLHC1,
CLIP2, CNNM2, CNOT11, CNPPD1, CNPY3, COG4, COQ8B, CPNE2, CPNE6, CPNE7, CPT1B, CTAG1A, CTAG1B, CTDNEP1, CYB5D1, CYB5R5, DAND5, DCP1B, DDB1, DDC, DDX49, DEF6, DELE1, DGKZ, DMTN,
DNAH11, DOC2A, DOK2, DPH2, DPP3, DZANK1, EAF2, EDC3, EHMT2, EIF2B5, EIF2D, EIF3B, EIF3G, ELP2, EML3, EMSY, EVA1C, F12, FABP4, FAM110D, FAM167B, FAN1, FBXO9, FDPS, FLAD1,
FMR1NB, FRS3, FTSJ1, FYRD1, GAREM2, GFOD2, GNRH1, GPATCH2L, GRAMD1A, GRK6, GSDMD, GTPBP3, H2AC12, H2AC20, H3C13, H3C14, H3C15, HAUS4, HIRIP3, HMGA1, HMX2, HNRNPA1, HNRNPA1L2, HNRNPA1L3, HNRNPA3,
HPS1, HS3ST6, HS6ST1, HSP90AB1, HSP90AB3P, HUWE1, ICE2, ID4, IFI35, IFT122, IFT140, IGSF3, IMP4, INHBA, INTS11, IQCC, IQGAP1, IQGAP3, IRF1, IRF3, ITPRIPL2, JOSD2, JPH1, KAT6B, KCNH5,
KDM8, KIAA0825, KIAA0930, KIAA1614, KIF9, KIZ, KLHDC2, KLHDC8B, KLHDC9, KRT24, LDAF1, LETMD1, LHFPL2, LIMK2, LPCAT4, LRFN2, LRRC37A, LRRC37A2, LRRC37A3, LRRC37B, LRRC45, LRRC75B, LRRFIP1, LSM7, LST1,
LYSMD4, MANBA, MAPK3, MCM5, MCM9, MCTS2, MED11, MED29, MESD, MIF4GD, MLLT6, MMS19, MPST, MRGBP, MRPL17, MRPL55, MRPS18A, MSTO1, MTCL2, MUS81, MYBBP1A, MYO18A, MYO19, MZF1, NAPRT,
NCLN, NDUFS7, NDUFV2, NES, NFIC, NME6, NOL12, NOL8, NRGN, OLIG2, OR2A4, OR2A7, OR2D2, OR2T12, OR2T33, OR2T8, OR4C3, OR6B2, OR6B3, OR8B2, OR8B3, PACSIN3, PAOX, PECR, PEF1,
PELP1, PGGHG, PHACTR4, PHF20, PIGG, PIGX, PIGZ, PIH1D1, PIK3C2B, PITPNM1, PKD2L1, PLAU, PLEKHJ1, POGK, POLD2, POP5, PPARGC1B, PPCS, PPIL2, PPIL6, PPRC1, PRELID3A, PRKCG, PSEN1, PTBP1,
PTGFRN, PTPRCAP, PVALB, PYM1, QPCTL, QRICH2, QSER1, R3HDM1, RAD23A, RAD9A, RAPGEF5, RARG, RASSF5, RASSF7, RAVER2, RBM10, RBMX, RCC1, RDH12, RFC2, RFPL1, RFPL2, RFPL3, RFPL4A, RFPL4AL1,
RHNO1, RHOG, RIBC1, RIN1, RIPK1, RMND5B, RNF215, RNPEPL1, RPL12, RPUSD3, RRP1, RSAD1, RXYLT1, SAC3D1, SACS, SCX, SCYL1, SDHC, SELENON, SFI1, SGSH, SGSM3, SHARPIN, SIGMAR1, SIPA1L3,
SLC13A2, SLC16A14, SLC19A1, SLC24A5, SLC25A11, SLC25A37, SLC25A5, SLC33A1, SLC35A2, SLC35E2A, SLC35E2B, SLC37A4, SLC39A2, SLC3A1, SLC4A10, SLC7A1, SLC7A6OS, SLCO4A1, SMARCC2, SMIM45, SMS, SNAPC3, SPATA6, SPSB2, SSH3,
SSX1, SSX2, SSX2B, SSX3, SSX4, SSX4B, SSX5, SSX6P, SSX7, SSX8P, SSX9P, ST18, STAT2, STEAP2, STEEP1, STYX, SUCLG2, TAFA3, TANC1, TAS2R39, TBC1D31, TBC1D9B, TCAF1, TCF25, TCIRG1,
TEDC2, TESK1, TIMM17A, TK2, TM7SF2, TMCO6, TMED6, TMEM129, TMEM141, TMEM144, TMEM259, TMEM35B, TMEM39B, TMEM44, TNPO2, TOE1, TONSL, TOPORS, TPGS1, TRAPPC3L, TREML1, TSKU, TSPAN10, TTLL12, TTYH2,
TWF2, TYW2, UBE2G2, UBL4A, UCKL1, UNK, VEGFA, VMA22, VPS11, VSIG10, WDR12, WDR24, WT1, YDJC, YPEL1, ZBED3, ZBTB45, ZBTB47, ZFPL1, ZFYVE21, ZFYVE9, ZGLP1, ZNF609, ZNF768, ZP3,
ZSCAN2, ZSWIM9, ZWINT

Study: PMC3887297
